NR1H3 (nuclear receptor subfamily 1 group H member 3)
Homo sapiens, RegNetwork

Targets (22):
ABCA1, ABCG1, ABCG4, ACTN1, BHLHE40, CETP, EDF1, FOXO3, ING3, NCOA3, NCOA6, NCOR1, NR0B2, NRIP1, PPARA, RARA, RXRA, RXRB, RXRG, SIRT1, SYT1, TMEM161A
